# Variola virus hypothetical protein (gene: B25R)

Organism: Homo sapiens
Source: Enrichr library Virus-Host PPI P-HIPSTer 2020
Set type: human proteins that interact, or are predicted to interact, with a virus or viral protein
Resource: http://phipster.org/

Genes (16):
YWHAE, ITGA4, GRB2, EZR, YWHAZ, YWHAH, MSN, RBL1, COPB1, RBL2, YWHAQ, YWHAB, RB1, SERPINB12, YWHAG, TRIM28
